Organism: Gallus gallus
Source: Gene Ontology annotations
Aspect: molecular function
Evidence codes: IEA electronic annotation

Genes annotated directly (1):
- PARK7 (Parkinsonism associated deglycase): enables, IEA

GO term: tyrosine 3-monooxygenase activator activity
Binds to and increases the activity of tyrosine 3-monooxygenase (tyrosine hydroxylase).
Identifier: GO:0036470
Synonyms: TH activator activity; tyrosine hydroxylase activator activity
Parent terms: is a enzyme activator activity
